mature chylomicron
Danio rerio, Gene Ontology annotations

A chylomicron that contains apolipoprotein C2 (APOC2), a cofactor for lipoprotein lipase (LPL) activity, and has a mean diameter of 500 nm and density of 0.95g/ml. Mature chylomicron particles transport exogenous (dietary) lipids from the intestines to other body tissues, via the blood and lymph.

Identifier: GO:0034359
Parent terms: is a chylomicron
Aspect: cellular component
Evidence codes: IBA biological aspect of ancestor

Genes annotated directly (3):
- apoba (apolipoprotein Ba): part of, IBA
- apobb.1 (apolipoprotein Bb, tandem duplicate 1): part of, IBA
- apobb.2 (apolipoprotein Bb, tandem duplicate 2): part of, IBA
